# X-linked nonsyndromic deafness

Organism: Caenorhabditis elegans
Source: Alliance of Genome Resources disease annotations
Evidence codes: IEA electronic annotation

A nonsyndromic deafness characterized by an X-linked inheritance mode.

Associated genes (1):
- W04G3.5 (Ribose-phosphate pyrophosphokinase N-terminal domain-containing protein): implicated via orthology, IEA based on PRS1 (Sce)

Further genes annotated to more specific terms (4):
- prps-1 (ribose-phosphate diphosphokinase)
- ceh-6 (Homeobox protein ceh-6)
- wah-1 (Pyr_redox_2 domain-containing protein)
- let-2 (Collagen alpha-2(IV) chain)

Identifier: DOID:0050566
Synonyms: X-linked deafness
Parent terms: is a nonsyndromic deafness; is a X-linked monogenic disease; is a sensorineural hearing loss
Child terms with annotated genes: X-linked deafness 2 (1); X-linked deafness 1 (1); X-linked deafness 6 (1); X-linked deafness 5 (1)
